THUMPD2 (Homo sapiens): relations recorded in curated interaction databases

THUMPD2 interacts with CYB5R3 (BioGRID) [PMID 31536960]; DUS1L (BioGRID) [PMID 35831314]; DUS2 (BioGRID) [PMID 35831314]; HNRNPCL2 (IntAct/BioGRID) [PMID 30021884]; HSPB2 (IntAct/BioGRID) [PMID 26465331]; LACRT (IntAct/BioGRID) [PMID 28514442, 33961781]; NOP58 (IntAct/BioGRID) [PMID 30021884]; RALY (IntAct/BioGRID) [PMID 30021884]; SHOC2 (BioGRID) [PMID 35831314]; SNX8 (BioGRID) [PMID 22939629]; SPDL1 (IntAct/BioGRID) [PMID 28514442, 33961781]; TPX2 (BioGRID) [PMID 22939629]; TRMT1 (BioGRID) [PMID 22939629]; TRMT112 (IntAct) [PMID 34948388]; WFS1 (IntAct) [PMID 32814053].
THUMPD2 is affected by S-adenosyl-L-methionine zwitterion (IntAct) [PMID 14681455, 34948388].
THUMPD2 is in a complex with TRMT112 (IntAct) [PMID 14681455, 34948388].